# hypertrophic cardiomyopathy 14

Organism: Danio rerio
Source: Alliance of Genome Resources disease annotations
Evidence codes: IEA electronic annotation

A familial hypertrophic cardiomyopathy that has material basis in mutation in the MYH6 gene.

Associated genes (5):
- myh6 (myosin, heavy chain 6, cardiac muscle, alpha): implicated via orthology, IEA based on MYH6 (Hsa), Myh6 (Mmu), Myh6 (Rno)
- myh7 (myosin heavy chain 7): implicated via orthology, IEA based on MYH6 (Hsa), Myh6 (Mmu), Myh6 (Rno)
- smyhc1 (slow myosin heavy chain 1): implicated via orthology, IEA based on MYH6 (Hsa), Myh6 (Mmu), Myh6 (Rno)
- smyhc2 (slow myosin heavy chain 2): implicated via orthology, IEA based on MYH6 (Hsa), Myh6 (Mmu), Myh6 (Rno)
- smyhc3 (slow myosin heavy chain 3): implicated via orthology, IEA based on MYH6 (Hsa), Myh6 (Mmu), Myh6 (Rno)

Identifier: DOID:0110320
Synonyms: cardiomyopathy familial hypertrophic 14; CMH14
Parent terms: is a familial hypertrophic cardiomyopathy
